# midgut development (GO:0007494)

Organism: Drosophila melanogaster
Source: FlyEnrichr library GO Biological Process GeneRIF
Set type: genes linked to the term through PubMed papers that mention both

Genes (11):
- Atg9 (Autophagy-related 9)
- dpp (decapentaplegic)
- GATAe (GATAe)
- Gfrl (Glial cell line-derived neurotrophic family receptor-like)
- Ire1 (Inositol-requiring enzyme-1)
- mav (maverick)
- Pngl (PNGase-like)
- Ret (Ret oncogene)
- Sox21a (Sox21a)
- mTor (mechanistic Target of rapamycin)
- Xbp1 (X box binding protein-1)
